# hsa-miR-936

Organism: Homo sapiens
Source: Harmonizome dataset TargetScan Predicted Conserved microRNA Targets
Set type: microRNA
Association: target gene-microRNA associations predicted using conserved miRNA seed sequences
Measurement: association by computational motif search

microRNA 936. microRNAs (miRNAs) are short (20-24 nt) non-coding RNAs that are involved in post-transcriptional regulation of gene expression in multicellular organisms by affecting both the stability and translation of mRNAs. miRNAs are transcribed by RNA polymerase II as part of capped and polyadenylated primary transcripts (pri-miRNAs) that can be either protein-coding or non-coding. The primary transcript is cleaved by the Drosha ribonuclease III enzyme to produce an approximately 70-nt stem-loop precursor miRNA (pre-miRNA), which is further cleaved by the cytoplasmic Dicer ribonuclease to generate the mature miRNA and antisense miRNA star (miRNA*) products. The mature miRNA is incorporated into a RNA-induced silencing complex (RISC), which recognizes target mRNAs through imperfect base pairing with the miRNA and most commonly results in translational inhibition or destabilization of the target mRNA. The RefSeq represents the predicted microRNA stem-loop. [provided by RefSeq, Sep 2009] (NCBI Entrez Gene Database, 100126326)

Genes (314):
AK3, CUL2, MTHFD2, EVI5, XPO7, RPAP3, SLC7A13, NUTF2, STRIP2, CAD, ADCY1, PHYHIPL, PNOC, MAK, CTH, LRRTM2, CHSY3, TRIM2, SCAF11, KCNJ1, ALDH3A2, LRRC8C, TNFRSF11B, UBE2J1, ITPKC,
DAZAP1, ANKRD17, FGF2, CALD1, RIGI, UTRN, ATP5PB, KNCN, TRA2B, SLC7A1, CCDC88A, FOXA3, MOB1A, HDAC9, ADARB1, CNR1, FLRT3, SORCS3, ZNRF2, PDS5A, STAT6, AFDN, TBC1D4, ZBTB43, RALGAPA2,
KCNJ10, ATP1B1, BTBD7, CYRIB, TFEC, BZW1, ANOS1, PPM1B, ADAMTSL3, LRRC4C, FAM222A, TES, DPY19L4, RARA, UBXN4, AFAP1, SRSF10, MON2, ATP1B2, SMARCA2, HS2ST1, PIK3C2A, NPTX1, SLC35D1, PCDH17,
SCARB1, NOG, DDAH1, MAGI3, CALCRL, MPRIP, KDM6A, AFF4, HTRA3, ZKSCAN1, SH3GLB1, CPEB3, LSAMP, BRWD3, PXN, THRA, SMAD1, SPRED1, CPD, PDS5B, COL12A1, JAG1, WSB1, BAZ2B, GALNT7,
CPEB4, CTDSPL2, ZNF706, CLASP2, KIN, MGAT4A, ALDH1A3, ZBTB24, PLPP3, HCN4, PHLPP2, PAWR, ETV1, SUB1, SIAH2, BCR, IGF2BP2, CBL, MBD2, SKI, TRPC5, LRP2, BCAR3, DLX2, SYT4,
PPP2R5E, GPRIN3, LMO3, FAM193A, SKIDA1, STX16, CD2AP, SCD, KLHL3, RALA, GIGYF2, MBNL1, NLK, KTN1, LEP, EPAS1, CELSR2, ZNF217, ITPK1, PON2, TSPAN5, LPAR4, PCMTD1, GRK3, ZMYM2,
RNF141, CD44, CBLB, SERPINE2, HACE1, FGF7, LRP5L, G3BP2, ACVR2B, ALX4, ANKRD44, FUBP1, STIM2, GOLIM4, PROSER1, AK4, POU4F1, JMY, CEP85L, NACC2, RNF14, SESTD1, UBE2W, DOCK3, SLC49A4,
RAPH1, UNC119B, WNK1, NECTIN2, KATNBL1, NEDD4, SLC38A1, CBLL1, PTPRG, COLGALT2, GPR85, ADAMTS3, CELF2, CALU, CTTNBP2NL, EGR1, ST8SIA4, CAMSAP1, PACSIN2, RBM47, PCGF5, GNA12, FOXF1, HYOU1, PATZ1,
SMOC1, SBNO1, SPTLC2, PPP1R12A, GSK3B, EMC1, TFAM, IFFO2, ARL15, PAK4, LRRC8D, PNRC1, RABEP1, CDV3, TMEM62, PGRMC2, TMSB4XP8, TMSB4X, RB1, SOWAHC, COL4A5, MLLT6, MAP2K1, ATAD1, SLC39A10,
C6orf120, PTPRJ, NRP2, TMEM33, PPP2R2A, UBE2H, RABGAP1, ZNF740, TPPP, FKBP6, DRP2, PTPRU, LLGL2, FXR1, SP6, SEMA3A, HIC2, CBFA2T3, FAM199X, CHAD, MYO10, MECP2, SYPL2, SINHCAF, DDIT4,
KDM4B, RHOG, MAPRE1, HNMT, RREB1, PDE8A, WSB2, LIN28A, E2F3, SDC2, CCM2, NRF1, ITGA3, VGLL4, MPP7, CCDC85C, PIK3R1, PDE7B, EDEM1, ZBTB4, IGF1, TP53INP1, NOVA1, SYT11, ERBB4,
KPNA6, CSNK1G1, CELF1, MVB12B, SETD6, NAV3, DRAXIN, TANC2, ITGA6, TAOK1, SP1, TSPAN14, NR3C1, PTPN3, SYT1, LCOR, BCL11B, ARHGEF12, KLHL24, CAV2, KDM5A, CA5B, CDK5R1, CREBZF, SOCS7,
FGF12, ZMAT3, KLF13, PRDM16, POU2F1, HIPK2, FMNL3, SECISBP2L, SLC4A7, NFIA, ABL2, SH3PXD2A, SPRY3, CUX1

Link: http://www.targetscan.org/cgi-bin/targetscan/vert_70/targetscan.cgi?mirg=hsa-miR-936
